# PMC5731705-pone.0189664.s004.xlsx-DN Vs control-GO 0031012

Organism: Homo sapiens
Source: Enrichr library Rummagene signatures
Set type: gene sets mined from supplementary tables of open-access papers
Resource: https://rummagene.com/

Labelled down (53):
- TGM2 (transglutaminase 2)
- MFAP4 (microfibril associated protein 4)
- TFPI2 (tissue factor pathway inhibitor 2)
- VIT (vitrin)
- ITGA6 (integrin subunit alpha 6)
- COL5A3 (collagen type V alpha 3 chain)
- SPOCK1 (SPARC (osteonectin), cwcv and kazal like domains proteoglycan 1)
- ADAMTS5 (ADAM metallopeptidase with thrombospondin type 1 motif 5)
- CRISPLD2 (cysteine rich secretory protein LCCL domain containing 2)
- SLIT3 (slit guidance ligand 3)
- FMOD (fibromodulin)
- SPON2 (spondin 2)
- SERPINF1 (serpin family F member 1)
- MMP14 (matrix metallopeptidase 14)
- CLEC3B (C-type lectin domain family 3 member B)
- PTN (pleiotrophin)
- CPZ (carboxypeptidase Z)
- NES (nestin)
- SFRP1 (secreted frizzled related protein 1)
- ADAMTSL1 (ADAMTS like 1)
- CCN2 (cellular communication network factor 2)
- LMCD1 (LIM and cysteine rich domains 1)
- COL15A1 (collagen type XV alpha 1 chain)
- RPS18 (ribosomal protein S18)
- CLU (clusterin)
- MFAP5 (microfibril associated protein 5)
- DPT (dermatopontin)
- ECM1 (extracellular matrix protein 1)
- TNXA (tenascin XA (pseudogene))
- COL11A1 (collagen type XI alpha 1 chain)
- COL14A1 (collagen type XIV alpha 1 chain)
- COL7A1 (collagen type VII alpha 1 chain)
- EFEMP1 (EGF-like fibulin extracellular matrix protein 1)
- SPON1 (spondin 1)
- COMP (cartilage oligomeric matrix protein)
- AEBP1 (AE binding protein 1)
- PODN (podocan)
- ABI3BP (ABI family member 3 binding protein)
- MFGE8 (milk fat globule EGF and factor V/VIII domain containing)
- NTN1 (netrin 1)
- OLFML2A (olfactomedin like 2A)
- AGRN (agrin)
- THBS4 (thrombospondin 4)
- HSPB1 (heat shock protein family B (small) member 1)
- CHI3L1 (chitinase 3 like 1)
- CCN4 (cellular communication network factor 4)
- MMP12 (matrix metallopeptidase 12)
- KAZALD1 (Kazal type serine peptidase inhibitor domain 1)
- WNT16 (Wnt family member 16)
- COL8A2 (collagen type VIII alpha 2 chain)
- TNXB (tenascin XB)
- MATN2 (matrilin 2)
- LAMB3 (laminin subunit beta 3)

Study: PMC5731705
